Set: Tectum
Species: Homo sapiens
Database: Harmonizome dataset COMPARTMENTS Text-mining Protein Localization Evidence Scores 2025
Link: http://amigo.geneontology.org/amigo/term/GO:0043676
Set type: cellular component
Association: protein-cellular component associations from automated text-mining of biomedical literature
Measurement: association by text-mining

Genes (306):
TECTA, TECTB, NOMO3, NOMO2, NOMO1, COL11A2, COCH, OTOA, TMPRSS3, OTOG, CEACAM16, KCNQ4, MYO15A, SLC26A4, STRC, GJB2, WFS1, TMC1, OTOF, LOXHD1, CDH23, EYA4, POU3F4, TMPRSS4, MYO7A,
MYO6, GRXCR1, ZAN, TMIE, MYO3A, CCDC50, PCDH15, MXD3, TNXB, CRYM, GIPC3, POU4F3, ILDR1, LHFPL5, OTOGL, GJB3, TRIOBP, WHRN, ADGRV1, USH1C, PJVK, TPRN, USH2A, GJB6, CLDN14,
MYO1A, ACTG1, MBL2, LYVE1, USH1G, ESPN, EYA1, SMPX, MEPE, PRPS1L1, GSDME, MYH9, CLRN1, TBC1D24, KLHL28, BSND, EDDM3A, GRHL2, PRSS36, MARVELD2, VWA5B2, DIAPH1, MSRB3, SLC26A5, PDZD7,
ESRRB, TNN, GPSM2, CIB2, NID1, SERPINB6, ATP6V1B1, TMEM185A, OIT3, VWF, EFNA2, COL4A5, CHD7, SLC17A8, TJP2, RWDD3, FREM3, XKR6, KCNE1, LGALS1, UMOD, HPN, DSPP, FOXI1, SPOCK2,
MRAP, P2RX2, PAX3, TIMM8A, CATSPER2, TSPEAR, EFNA5, SIX1, NARS2, EPHA3, ZP2, EFNA1, DMXL2, COL11A1, UCN, SNED1, DCDC2, MECR, DIABLO, RNLS, HGSNAT, COL4A6, KCNQ1, PRLH, COL6A5,
ABHD12, ZMIZ1, GINS1, CEMIP, EFNA4, ATF7IP, ALMS1, OMD, COL9A3, TRIM8, CHAD, RDX, MITF, SGSH, GALNS, SLC4A11, LAMC3, GINS2, SLC29A3, TIMP1, AIFM1, RIMS2, CANX, MYO3B, SESN3,
COL9A1, NAGLU, THSD7A, FMN1, TMEM86A, EFNA3, KCNJ10, COL4A3, SLC44A4, PXDNL, PHKB, HSD17B4, NDP, SLC9A2, NPTN, LARS2, SLC8A3, HTATIP2, SOX10, ELOVL4, PHKA2, OTOS, MTURN, IMPDH1, PRKCG,
EPS8, CASR, LLGL1, PXDN, TMEM132E, CISD2, HARS1, GJB4, POLG2, ZP3, GRXCR2, COL2A1, GJA3, VEZT, MAF, NID2, MKRN3, DIAPH3, GRAMD2B, ABCC6, PRSS37, PRPF8, GUCY2D, YARS1, KARS1,
NXN, ZP4, GNE, CLDN9, BDNF, TMC2, FGFR3, BMX, NTF3, EFNB3, DNAH5, COL7A1, EEF2, VMO1, HOMER2, GSDMB, CLCN7, TMPRSS5, HMSD, PRSS22, CLCN1, ARMC5, OCM2, CAGE1, MYH3,
SPARCL1, ELMOD3, ADCY8, GREB1L, PBK, TAC1, GPRASP2, NUB1, FSTL4, ABHD5, MASP1, EFNB2, CLIC5, SLC4A1, EFNB1, GSDMA, CPXM1, METTL9, KCNK2, MYH1, CTSC, NHS, MOSPD3, RUNX1T1, SALL1,
DYNC1H1, MPP3, SMAD9, ATP2B4, ABCA4, AARS1, MAML2, GP2, CABP2, SOS2, CLIC6, TBC1D4, LYPD6, MAML3, ELMOD1, RBM28, CDH17, INHBC, RUMY1, FOXC1, ENG, NEFL, DSC3, HBB, PITX2,
AVPR2, ANAPC4, CCT3, TPH1, TMEM11, MAML1, ATP1A3, PRLHR, NLGN4X, CD2, LMTK3, SALL4, LPGAT1, GFER, RHOA, WDR3, HDAC8, NLGN2, MYH7, KCNS1, KCNA1, NTRK2, VCP, NSMF, SPAST,
MYH14, SV2A, NEFM, GRIN2A, ALDH18A1, PAX8
